Gene list: Asthma
Species: Homo sapiens
Database: Harmonizome dataset dbGAP Gene-Trait Associations
Description: A chronic respiratory disease manifested as difficulty breathing due to the narrowing of bronchial passageways.. Tendency of the smooth muscle of the tracheobronchial tree to contract more intensely in response to a given stimulus than it does in the response seen in normal individuals. This condition is present in virtually all symptomatic patients with asthma. The most prominent manifestation of this smooth muscle contraction is a decrease in airway caliber that can be readily measured in the pulmonary function laboratory.|A form of bronchial disorder with three distinct components: airway hyper-responsiveness (RESPIRATORY HYPERSENSITIVITY), airway INFLAMMATION, and intermittent AIRWAY OBSTRUCTION. It is characterized by spasmodic contraction of airway smooth muscle, WHEEZING, and dyspnea (DYSPNEA, PAROXYSMAL).|A bronchial disease that is characterized by chronic inflammation and narrowing of the airways, which is caused by a combination of environmental and genetic factors resulting in recurring periods of wheezing (a whistling sound while breathing), chest tightness, shortness of breath, mucus production and coughing. The symptoms appear due to a variety of triggers such as allergens, irritants, respiratory infections, weather changes, excercise, stress, reflux disease, medications, foods and emotional anxiety. (Experimental Factor Ontology, EFO_0000270)
Set type: trait
Association: gene-trait associations curated from genetic association studies
Measurement: genetic association by data aggregation from genome-wide association and other genetic association studies

Genes (107):
NOTCH4, GSDMB, IL33R, PBX2, TSBP1, CRB1, SLC30A8, CDK2, HLA-DPA1, HLA-DPB1, IL18R1, SMAD3, PYHIN1, GSDMA, IL2RB, IL6R, PDE4D, TUSC3, GAB1, IL13, RORA, SLC22A5, RAD50, NEDD4L, PRKG1,
RPS28P1, SVEP1, TAF7, PCDH15, AKAP6, ATP11AUN, PLXNA4, NOS2, SLC24A3, DEUP1, ANK1, CTNNA3, CDH23, PDE9A, VSIR, CTNND2, G2E3, AGL, GNGT1, PRKCE, MAVS, CSMD1, HERC5, KANK1, CNTLN,
ZMYND8, INSYN2B, DOCK2, NRDE2, SYNPR, IL36R, GLIS3, PTPRD, TNIP1, RAB39A, FSTL4, PARVB, ZNF585B, TMEM132D, PAX3, CPNE4, TNKS, LRRC4C, CHI3L1, FSIP1, B4GALT1, ADGRB3, GABBR2, ZNF423, ADORA1,
POLI, NR1D1, NRG3, PINX1, TMCO4, SCNN1A, BEST1, MTUS2, CGN, GSTA4, DPY19L1P1, LBH, CACUL1, HS3ST4, LAMA1, PKP1, SLC25A21, THBS4, EYA2, CREB5, ADCY2, CCDC140, OR4K13, TMEM161B, MICAL2,
HERC2, TMEM62, PIP5K1B, NPAS3, GRIN2B, NAV2, MAPK10
